GO term: peptide transport
Species: Macaca mulatta
Database: Gene Ontology annotations
Description: The directed movement of peptides, compounds of two or more amino acids where the alpha carboxyl group of one is bound to the alpha amino group of another, into, out of or within a cell, or between cells, by means of some agent such as a transporter or pore.
Identifier: GO:0015833
Parent terms: is a transport
Child terms with annotated genes: peptide secretion (26); oligopeptide transport (11); peptide antigen transport (1); dipeptide transmembrane transport from lysosomal lumen to cytosol (1)
Aspect: biological process
Evidence codes: IEA electronic annotation

Genes annotated directly: involved in, IEA (5):
- ABCB9 (ATP binding cassette subfamily B member 9)
- MAMU-DOB (major histocompatibility complex, class II, DO beta)
- PSMB8 (proteasome 20S subunit beta 8)
- TAP1 (transporter 1, ATP binding cassette subfamily B member)
- TAP2 (transporter 2, ATP binding cassette subfamily B member)

Further genes annotated to more specific terms (37):
ABCC1, ABCC5, CDK16, CPLX1, CPLX3, EDN1, EDN3, EXOC3L1, FFAR4, FSHB, FSHR, GHRH, HNF1A, HNF1B, MAFA, MFSD1, MGST1, NHERF1, PARK7, PRKACA, PTPRN, PTPRN2, RAB11B, RAB11FIP2, RAB1A,
RAB3A, SLC13A3, SLC15A1, SLC15A2, SLC15A3, SLC15A4, SLC25A39, SLC30A8, SNAPIN, SNX19, STX1A, VIP
